Gyps africanus: curated Gene Ontology annotations
Source: UniProt-GOA
Evidence codes: ISS sequence or structural similarity

nucleus (cellular component, GO:0005634)
- ESR1 (Estrogen receptor): located in, ISS (part of left ovary; part of germinal epithelium of ovary; part of primordial ovarian follicle; part of granulosa cell layer; part of right ovary)

nuclear estrogen receptor activity (molecular function, GO:0030284)
- ESR1: enables, ISS

positive regulation of gene expression (biological process, GO:0010628)
- ESR1: involved in, ISS
